Organism: Homo sapiens
Source: DISEASES (Jensen lab), knowledge channel; confidence from 1 to 5

Genes annotated directly (2):
- PHOX2B (paired like homeobox 2B): confidence 5, MedlinePlus
- SCN9A (sodium voltage-gated channel alpha subunit 9): confidence 5, MedlinePlus

Term: ICD10:G90
